Disease: Diverticular Bleeding
Species: Homo sapiens
Database: DisGeNET, curated associations
UMLS: C4505353
Class: Disease or Syndrome

Associated genes (13):
- ABO (ABO, alpha 1-3-N-acetylgalactosaminyltransferase and alpha 1-3-galactosyltransferase): score 0.30; CTD; 1 papers
- BMPR1B (bone morphogenetic protein receptor type 1B): score 0.30; CTD; 1 papers
- ELN (elastin): score 0.30; CTD; 1 papers
- ETFA (electron transfer flavoprotein subunit alpha): score 0.30; CTD; 1 papers
- SEM1 (SEM1 26S proteasome subunit): score 0.30; CTD; 1 papers
- COLQ (collagen like tail subunit of asymmetric acetylcholinesterase): score 0.30; CTD; 1 papers
- FADD (Fas associated via death domain): score 0.30; CTD; 1 papers
- GTPBP1 (GTP binding protein 1): score 0.30; CTD; 1 papers
- ARHGAP15 (Rho GTPase activating protein 15): score 0.30; CTD; 2 papers
- GPR158 (G protein-coupled receptor 158): score 0.30; CTD; 1 papers
- ISL2 (ISL LIM homeobox 2): score 0.30; CTD; 1 papers
- SLC35F3 (solute carrier family 35 member F3): score 0.30; CTD; 1 papers
- NALF1 (NALCN channel auxiliary factor 1): score 0.30; CTD; 1 papers
